Organism: Homo sapiens
Source: ChEA3 tissue library, adipose
Content: genes co-expressed with the factor in samples of this tissue

Co-expressed genes (300):
DMD, PCLO, PREX2, PDZD2, ITSN1, PHLDB2, TNS1, PPP1R12B, UTRN, CFLAR, MPDZ, ZNF704, B4GALNT2, ANO2, CRYBG3, FGF13, MAGI1, SHROOM4, CARINH, WNK1, TSHZ2, SOX5, SIK2, SMARCA2, KALRN,
SYNE2, CACHD1, AFF1, NFIB, CEP112, NPIPB4, MYORG, CCSER1, RGS6, ABCC9, STARD9, BCL2, PCM1, ZSCAN30, ZNF429, KMT2C, EXOC6B, F8, NSD3, MRTFB, NCOA1, TAF8, ARHGAP31, MDM4, BAZ2B,
SLFN12L, NFIA, CAPS2, ANKRD26P3, GALR1, ZNF366, ZNF471, EBF1, DDX3P1, CFAP69, EPB41L2, BLTP1, COBLL1, PTPRB, RALGAPA2, SHE, ABCA8, GOLGA4, RBM28, THSD7B, NFAT5, ATF7IP, PPP1R9A, KLF8, MPV17L,
NXNL2, JHY, SP1, CEACAMP5, INO80C, BCAS3, PIK3C2B, ERICH1, FRY, THSD7A, APBB2, GOLGB1, FLT1, MYCBP2, AGO3, PDZD9, MYOM1, HERC1, SPDYE16, KCNC4, MAST4, DIAPH2, NFX1, CEACAMP10, ATP9A,
ZNF493, ARID1B, CEP68, AC013461.1, ERVW-1, COL25A1, FRYL, GSE1, DAPK2, TRPM3, E2F3P1, DRC8, ASH1L, STAG3, ZBTB37, DYNC2I1, APOB, DENND11, ESR2, KRT8P1, KMT2A, ITSN2, TTC34, BMPR2, KIF16B,
ABLIM1, SH3D19, C1QTNF7, POLR2J3, LPP, PSG3, TJP1, ABCA10, ABCA9, WHAMMP3, FUT1, PSG11, DNHD1, DNAH6, ESR1, RP11-14N4.1, PIK3CB, SMAD2, CDC42BPA, RBMS2, PSG7, OGA, TRMT10B, C8orf34, POTEC,
ZNF280D, CCDC30, CTD-2554C21.2, PTPN21, LONRF2, KDM3B, HECTD4, UBN2, SPTBN1, SCAPER, CASP10, ATF7IP2, PKD1L2, USF3, SORBS1, BX004987.1, ARHGEF6, CH17-472G23.4, KIAA1671, SHPRH, RBMS3, SLC13A4, PTPRM, SMG1, RNF180,
GARNL3, BEST3, AHNAK, NUP214, ZNF592, GARRE1, ZNF7, POLR2J2, TACC1, AR, KANSL1L, PTPRS, ASB4, ATP2B4, ZNF160, PLEKHM3, FREM1, RP11-15J10.8, PZP, ARHGAP21, EFHC1, KIF13A, HIPK2, SECISBP2, SZT2,
NHSL2, INO80D, ADGB, FRMD4A, VPS13D, SPEN, AC024560.3, RPS27P16, GABRE, AC005477.1, TFDP2, FOXN3, AKR1B15, KLHL3, ALPK1, KMT2E, EPPIN, PTPN3, HERC2P3, LVRN, SMG1P3, RP11-216M21.1, SNX1, NTRK2, PCDHB13,
CYP46A1, L3MBTL1, DNM3, ANKRD36B, AP000769.1, SNTG2, TNRC6A, GAB2, PER3, EPB41L4A, BICRAL, NR3C2, GAB1, ACSS3, FBXO25, LYST, TIGD1, MAK, FYCO1, ELK4, RP11-536C10.3, IGF1, RNF144A, NR5A2, PHF3,
SPATA6L, ZNF208, N4BP2L2, PTPRQ, ZNF264, UNC5C, TCF4, PEAK1, ADAM32, NIPBL, PALM2AKAP2, GATAD2B, FBXO15, RP11-386I23.1, HIP1, GRK3, PARD3B, REL, FMO5, SPEF2, KATNAL2, TRPV1, NPY6RP, ARGFXP2, ZNF814,
GABPB2, SSBP2, ZFPM2, C12orf60, PBRM1, ZNF347, FBXL2, ACVR1C, CHD9, FCRL5, PHC3, FIGN, AP000705.8, CSPG4P12, RPL35AP31, RP11-118D22.3, RUNX1T1, CDS2, KANSL1, TCEANC2, PPP1R13B, WDR93, BRD10, SPDYE9, TNRC6C

Transcription factor: PEG3 (paternally expressed 3)
